# FOXD4L1 human tf ARCHS4 coexpression

Organism: Homo sapiens
Source: Enrichr library ARCHS4 TFs Coexp
Set type: genes whose expression correlates most with the named gene across public RNA-seq samples
Resource: http://amp.pharm.mssm.edu/archs4

Genes (299):
TEX22, NBPF2P, LDHAL6B, TRAF3, PLEKHM1, FAM90A4P, ELOA3DP, MUC12, IRAK1, ELOA3BP, GOLGA8Q, GPR179, RP11-460N11.2, USP17L22, KLF14, ZNF367, TRIM28, RPS20P31, CPA6, RPS8, IFNE, NPIPB11, RP11-329N22.2, RP11-74E24.2, NBPF4,
USP17L6P, CT476828.5, VARS1, NOP14, DNM1P47, ARFRP1, ZNF777, RP11-525G12.1, NBPF6, TCN1, OR2A4, ZSCAN23, RRS1, ERVV-1, RP11-81H14.3, RP11-368J21.3, MBD3L3, OR4F3, GSTT2, PES1, RPS2, WASHC2C, RP11-1319K7.1, DAGLA, CTD-2302E22.5,
DNASE2B, FAM90A24, SNX32, FOXD1, NBPF26, ENPP7P5, CHD1, FAM90A12, C12orf71, RP11-188C12.2, PCDHB8, RPSAP24, CR1L, FBXL19, GCN1, POLQ, TRIM51BP, C8orf88, NPM1P27, AMY1C, TNFRSF10D, NPIPB8, MEPCE, SCYL1, SAC3D1,
LMNB2, RP11-443F16.1, RP11-823P9.3, GOLGA6B, HEATR9, INF2, NXF2B, ADCY10, GOLGA6L4, RGPD4, SHOX2, IGBP1P4, RP11-1023L17.2, F8A2, ARSJ, EIF4G1, IKBKGP1, EIF4HP2, REXO1L6P, CCL3L3, BOP1, SMIM35, CTD-2027I19.2, C1GALT1P1, SLC4A2,
SPDYE15, SLC35A2, ACIN1, FZD9, AKT1S1, CANT1, DUX4L7, SPINDOC, GAL3ST2, CDC37, CBX4, RP11-958N24.2, RELT, WASHC2A, PRKCSH, TICAM1, MCHR1, NUTM2A, AL356289.1, DUX4L34, TRIM49D1, SENP3, NPIPB3, PPIP5K1, ZNF282,
RPL17P3, MGAT2, BTBD16, PPIF, POLR2A, USP17L2, TP53TG3, TSLP, AGAP13P, ANAPC2, EIF3B, NBPF9, RP11-480G7.2, GOLGA8H, IPO4, DUX4, AGGF1P2, GABRR1, TBC1D3C, AC007919.19, CTD-2102P23.1, CTA-215D11.4, FOXD4, USP17L7, USP17L11,
ATP6V0A4, RP11-45M22.4, OTUD1, MAFG, CYP21A2, SPATA31A6, NPPC, SPATA31A5, NBPF10, PDCD2, NBPF12, SPATA31A3, MYBBP1A, TNXA, ACTR5, RP11-974F13.5, IER5, C18orf63, DUX4L26, KRT8P2, RP11-578F21.6, ZRSR2P1, TUBG1, AEBP1, RP11-397E7.4,
CTAGE6, CAD, RPEL1, MUC2, RSPH6A, GAGE2E, ZNF469, CT47A12, AC098826.5, FAM90A23, GOLGA8R, RPL17P11, PDF, ZNF653, MROH1, EPOP, AGAP7P, HSPE1P11, TM4SF19-DYNLT2B, CYP2G1P, CD274, CTAGE9, GLA, AP000866.1, HRNR,
RGPD3, HS6ST1P1, EIF3A, NUTM2D, TBC1D3B, GLYR1, RP11-195E2.2, SCN10A, ZNF526, POM121L6P, STRN4, NUTM2HP, FFAR3, AC006014.8, CALM2P1, HDGF, SRCAP, ZNF598, TCOF1, PLET1, TNN, AP000349.1, DUX4L19, RPTOR, USP17L20,
HRK, HEXIM1, TAF15, RPS3, RP11-424M22.1, SPATA31A1, GET4, OGFR, MTNR1A, FOXD4L4, RPTN, RP11-87C12.2, KMT2B, CHSY1, MAML1, NEMP1, RP11-274B21.2, AXIN1, ANP32B, PKD1P1, YBX1, CTB-51E13.1, GOLGA8K, TBC1D3I, AP000349.2,
RP11-6J24.3, AGAP5, PDCD11, LA16C-13E4.3, GOLGA8EP, PIM3, INCENP, ZNF512B, LINC03040, NBPF19, REXO1L8P, RP11-864J10.2, BRAT1, RPL23AP84, SNAPC4, SUPT6H, RP11-466G12.3, SF3B4, TERF1P1, RPL19P18, RP11-231C14.4, ELOA3P, SUMO2P8, RHOQP1, TPT1P14,
NUTM2B, TAF9BP1, GAGE2A, REXO1L1P, LPA, SETD1A, GOLGA8DP, FAM90A25P, PKD1L1, ARPC3P2, WASHC2FP, MREG, DUXAP8, CTAGE4, SCRIB, SPDYE6, GADD45B, DSPP, RP11-19G24.2, MMP20, CT476828.21, AGGF1P1, CDA, NUP210L
